# WDR3

Organism: Homo sapiens
Source: Harmonizome dataset Pathway Commons Protein-Protein Interactions
Set type: interacting protein
Association: protein-protein associations from low-throughput or high-throughput protein-protein interaction data
Measurement: association by data aggregation

WD repeat domain 3. This gene encodes a nuclear protein containing 10 WD repeats. WD repeats are approximately 30- to 40-amino acid domains containing several conserved residues, which usually include a trp-asp at the C-terminal end. Proteins belonging to the WD repeat family are involved in a variety of cellular processes, including cell cycle progression, signal transduction, apoptosis, and gene regulation. [provided by RefSeq, Jul 2008] (NCBI Entrez Gene Database, 10885)

Genes (42):
TBL3, DDX41, PNO1, VPS35, DHX33, USP43, CHD4, MPND, USP36, LIN28B, PDCD2, EED, SLC38A12, FN3KRP, UTP18, RPA1, YWHAB, STK25, PPP6R3, PDE10A, ANKRD52, YWHAH, SOX2, SUMO2, PSME3,
YWHAE, PWP2, PARP1, NUP85, NUDCD1, IFRD2, MAGI3, SHPRH, BYSL, SIRT7, UBC, GNL2, RPA3, WDR36, RPA2, PPM1G, FANCI

Link: http://www.ncbi.nlm.nih.gov/gene/10885
